Organism: Homo sapiens
Source: Probes & Drugs

Targets (4):
- ADRA1A (adrenoceptor alpha 1A): biochemical pActivity 7.12
- ADRA1B (adrenoceptor alpha 1B): biochemical pActivity 6.81
- ADRA1D (adrenoceptor alpha 1D): biochemical pActivity 7.6
- DRD2 (dopamine receptor D2): biochemical pActivity 6.22

Compound: PD092566
